Relations of Homo sapiens JAZF1 in curated interaction databases, through Pathway Commons

JAZF1 interacts with ACAD11 (BioGRID) [PMID 33961781]; ACTC1 (IntAct) [PMID 35016035]; ALDH1L1 (IntAct) [PMID 35016035]; ANXA7 (IntAct) [PMID 35016035]; ARFGAP2 (IntAct) [PMID 35016035]; BRAF (IntAct) [PMID 35016035]; BRD8 (BioGRID) [PMID 31281901, 31753913, 33961781]; CLTCL1 (BioGRID) [PMID 33961781]; DDI2 (IntAct) [PMID 35016035]; DDX39A (BioGRID) [PMID 32393512]; DMAP1 (BioGRID) [PMID 31281901, 33961781]; DNAJC9 (IntAct) [PMID 35016035]; DYNLL1 (IntAct) [PMID 35016035]; EP400 (IntAct/BioGRID) [PMID 31281901, 33961781, 35016035]; EPC1 (IntAct/BioGRID) [PMID 31281901, 33961781, 35016035]; EPC2 (IntAct/BioGRID) [PMID 31281901, 33961781, 35016035]; EREG (IntAct) [PMID 35016035]; FAM9B (IntAct/BioGRID) [PMID 32296183]; FLII (IntAct) [PMID 35016035]; GGH (IntAct) [PMID 35016035]; H2AZ1 (BioGRID) [PMID 33961781]; H2BC1 (IntAct/BioGRID) [PMID 28514442, 33961781]; H4C1 (BioGRID) [PMID 30804502]; H4C11 (BioGRID) [PMID 30804502]; H4C12 (BioGRID) [PMID 30804502].
JAZF1 interacts with H4C13 (BioGRID) [PMID 30804502]; H4C14 (BioGRID) [PMID 30804502]; H4C15 (BioGRID) [PMID 30804502]; H4C16 (BioGRID) [PMID 30804502]; H4C2 (BioGRID) [PMID 30804502]; H4C3 (BioGRID) [PMID 30804502]; H4C4 (BioGRID) [PMID 30804502]; H4C5 (BioGRID) [PMID 30804502]; H4C6 (BioGRID) [PMID 30804502]; H4C8 (BioGRID) [PMID 30804502]; H4C9 (BioGRID) [PMID 30804502]; HSPA1L (IntAct) [PMID 35016035]; HSPA2 (IntAct) [PMID 35016035]; ING3 (IntAct/BioGRID) [PMID 33961781, 35016035]; ING5 (BioGRID) [PMID 33961781]; IRAK1 (IntAct) [PMID 35016035]; KAT5 (BioGRID) [PMID 31281901, 33961781]; LRRC40 (IntAct) [PMID 35016035]; MAGED2 (IntAct) [PMID 35016035]; MBTD1 (IntAct/BioGRID) [PMID 31281901, 33961781, 35016035]; MCTS1 (IntAct) [PMID 35016035]; MEAF6 (IntAct/BioGRID) [PMID 28514442, 31281901, 33961781]; METAP2 (BioGRID) [PMID 33961781]; MORF4L2 (IntAct/BioGRID) [PMID 28514442]; MRGBP (BioGRID) [PMID 31281901].
JAZF1 interacts with MSH4 (IntAct) [PMID 35016035]; MYCL (IntAct/BioGRID) [PMID 28514442, 33961781]; MYO15A (IntAct) [PMID 35016035]; NR2C1 (BioGRID) [PMID 33961781]; NR2C2 (IntAct/BioGRID/HPRD) [PMID 15302918, 31281901, 33961781, 35016035]; OXCT1 (IntAct) [PMID 35016035]; PACSIN2 (IntAct) [PMID 35016035]; PDE12 (IntAct) [PMID 35016035]; PLS1 (IntAct) [PMID 35016035]; PPARG (BioGRID) [PMID 15302918]; PRKAG1 (IntAct) [PMID 35016035]; PSMD4 (IntAct) [PMID 35016035]; RUVBL1 (IntAct/BioGRID) [PMID 28514442, 33961781]; RXRA (BioGRID) [PMID 15302918]; SUPT20H (IntAct) [PMID 35016035]; SUZ12 (BioGRID) [PMID 31281901]; TAF5L (IntAct) [PMID 35016035]; TNPO2 (IntAct) [PMID 35016035]; TRRAP (IntAct/BioGRID) [PMID 26496610, 31281901, 33961781]; TSR1 (IntAct) [PMID 35016035]; VPS25 (IntAct) [PMID 35016035]; VPS72 (BioGRID) [PMID 33961781]; YEATS4 (IntAct/BioGRID) [PMID 26186194, 26496610, 28514442, 31281901, 33961781].